# Dinoprostone

Organism: Homo sapiens
Source: DSigDB
Evidence: text mining of abstracts

Genes named with it (192):
- ABCA1: PMID 23788611, 21293029, 23563392, 21298000, 24051096, 22508062
- ABCC10: PMID 24284792, 22699839, 23818690, 20883477, 24260435, 20167933
- ABCC4: PMID 22014165, 22014165, 24695625, 24909729, 24694755, 25069917
- ACKR5: PMID 23299481, 23545303, 24698959, 23356448, 20881305, 24046862
- ADCY8: PMID 23638853, 24980222, 21040553, 24809944, 21297111, 22087822
- AGT: PMID 20871624, 24740788, 21169864, 24064301, 24014678, 24402105
- AKR1B1: PMID 20610537, 20610537, 23368947, 24092824, 21812955, 21856412
- ALB: PMID 24728410, 23041393, 24984018, 22632894, 21395602, 24274209
- ALOX15: PMID 24005906, 21416126, 23868940, 23814065, 24467325, 24571371
- ALOX5: PMID 24530239, 24486071, 21514373, 23303944, 24404388, 20144213
- AQP2: PMID 21768374, 21768374, 21675200, 21675200, 24173356, 21272267
- ARHGEF7: PMID 23376181, 23268108, 23439561, 22289571, 23664858, 22339795
- ATP8A2: PMID 24785271, 21503579, 24051006, 24189652, 23898333, 23948154
- AURKB: PMID 23632967, 23537125, 21294165, 23305904, 21371033, 25025067
- BCL2: PMID 23991582, 25063066, 23069790, 22038016, 24085626, 25102054
- BTF3P11: PMID 24976684, 23583016, 24578893, 22709525, 21208469, 24468670
- CALCA: PMID 24078821, 20336467, 20033926, 21104189, 20973215, 18786748
- CASP3: PMID 22198374, 21716255, 24434746, 20549385, 23632967, 24116222
- CBL: PMID 24504456, 23568971, 23568971, 20919899, 21334179, 24763687
- CBR1: PMID 24949321, 21298639, 23385883, 23687300, 22493349, 24699315
- CCL4L2: PMID 23201926, 23905422, 21395602, 21324923, 23403812, 20945369
- CCL5: PMID 24030423, 23442759, 24147040, 24698959, 23613363, 22155353
- CCN2: PMID 20205862, 20205862, 20205862, 20205862, 22632894, 23499992
- CCR7 (C-C motif chemokine receptor 7): PMID 24298392, 24298392, 21383953, 22718198, 20406323, 23643305
- CD4: PMID 21695694, 23898333, 21472340, 24812667, 24918932, 21171824
- CD40: PMID 19947915, 23270634, 21208424, 20558773, 20697426, 23643305
- CD40LG: PMID 22775212, 21913318, 23586622, 22481084, 21183242, 22274920
- CD44: PMID 20028388, 19840197, 23681848, 23911306, 25102054, 24336194
- CD86: PMID 21773750, 20399909, 22884074, 23735298, 20169081, 21183242
- CD8A: PMID 24802754, 24918932, 20416182, 23029485, 21762542, 20362510
- CDH2 (cadherin 2): PMID 24374173, 23053901, 24969217, 23521748, 24115825, 23851494
- CDK20: PMID 24064301, 24969518, 21328462, 21768224, 23680674, 21863308
- CDKN2A: PMID 24918932, 25098409, 22699839, 22699839, 22700341, 22728165
- CDT1: PMID 23991582, 23991582, 20477844, 24856470, 24100466, 24694755
- CEACAM1: PMID 24504456, 24192281, 22832553, 23583016, 21208469, 23206708
- CHUK: PMID 23392593, 24468670, 23261487, 23384784, 24722146, 23542147
- CNR1: PMID 23219540, 22983178, 23123446, 23756391, 23302980, 21109016
- CNR2: PMID 23219540, 22983178, 23123446, 23756391, 24460677, 23302980
- COX8C (cytochrome c oxidase subunit 8C): PMID 20954326, 23531446, 23159103, 20521385, 19845504, 24728410
- CSF1: PMID 23106302, 23554816, 21898865, 23183906, 22481084, 22274920
- CSF2: PMID 24098298, 23298698, 24812667, 24243648, 21077736, 23369567
- CSF2RA: PMID 24361899, 20393594, 21225228, 20036885, 21189648, 21788321
- CSF3: PMID 23545303, 24698959, 22576231, 20823759, 22155353, 23977721
- CSPG4: PMID 21914170, 23883591, 24817937, 23599323, 23339380, 24462671
- CXCL1: PMID 24594240, 24147040, 23622726, 24120921, 22739766, 23613363
- CXCL10: PMID 21324923, 22333315, 23404506, 21830187, 22475642, 23662915
- CXXC1: PMID 24192281, 23485965, 23298698, 23728342, 23583016, 24574272
- CYCS: PMID 23477728, 24092384, 22335196, 24189224, 23737956, 22716247
- CYGB: PMID 21321572, 24856467, 23747687, 23814065, 20821232, 22975359
- CYP2C8 (cytochrome P450 family 2 subfamily C member 8): PMID 23158130, 21739481, 23450050, 21621186, 22971613, 22971613
- CYSLTR2: PMID 22701372, 22967907, 22493261, 24601788, 20200425, 23950842
- DDR2: PMID 23043089, 24350100, 24809944, 23450050, 20145550, 24684440
- DECR1: PMID 21297111, 20459798, 23439561, 24296130, 24792472, 24192210
- DIANPH: PMID 20638037, 23041393, 23041393, 24984018, 22632894, 24488262
- EDN1: PMID 23470625, 24790171, 20638037, 20638037, 23492187, 21281800
- EDNRB: PMID 23343326, 22747786, 24287977, 23657858, 21084714, 20863865
- EGF: PMID 23082865, 21695403, 21294165, 22860457, 24969217, 21778143
- EGFR: PMID 24212947, 24626807, 22919383, 23082865, 21294165, 21268125
- ELF3: PMID 21339042, 21268125, 22057492, 20422266, 24675684, 23913682
- EP300: PMID 23051921, 21702012, 24287977, 22335196, 23737956, 24441870
- EPHB2: PMID 20883667, 23728342, 23537125, 24352469, 24009846, 24872319
- ERBB2: PMID 22071130, 21934603, 21729671, 23624019, 23624019, 24281828
- EREG: PMID 20610537, 20610537, 24092824, 22929011, 21792195, 20156557
- ESR1: PMID 22919383, 23892998, 21228820, 23229466, 20092935, 21934603
- EVA1C: PMID 24051376, 21046213, 21898357, 24814715, 24559999, 24116186
- F2RL1: PMID 21281800, 21532167, 23388472, 23408423, 21999702, 21999702
- F9: PMID 23537233, 23766471, 21811393, 23429536, 23429536, 23388472
- FGF13: PMID 23924051, 23830938, 22569501, 24928492, 24663155, 23851295
- FN1: PMID 24098479, 20203295, 24534454, 24661568, 24756243, 23242524
- FOXC1: PMID 24296694, 21184198, 24190886, 23792033, 22950501, 24178445
- FOXP3: PMID 23756166, 21472340, 21171824, 20234320, 20733946, 24060593
- GCK: PMID 19729212, 24738462, 23737832, 22898817, 24211397, 23507189
- GJA1: PMID 24704497, 24370615, 24370615, 24588015, 24588015, 23069374
- GLI2: PMID 20403585, 23902376, 22546526, 23542062, 25038765, 20223456
- GPX1: PMID 22778769, 23434856, 24799355, 22983656, 20858483, 24455777
- HBB: PMID 20420283, 23083831, 23142505, 23743193, 24135073, 23273137
- HEBP1: PMID 22320165, 22320165, 24291391, 23566812, 24225730, 22226829
- HLA-DRB5: PMID 23868940, 24211871, 24211871, 23973922, 23973922, 23740944
- HMOX1: PMID 22791164, 21951555, 22778769, 22778769, 24365262, 24365262
- HPGD: PMID 24949321, 23385883, 23687300, 22493349, 21543507, 23791868
- HSD17B1 (hydroxysteroid 17-beta dehydrogenase 1): PMID 23876032, 23852449, 22552364, 22552364, 24721996, 24287151
- HSPA4: PMID 23516624, 23781513, 23602913, 22532030, 23251568, 24311317
- ICAM1: PMID 23299481, 22732224, 24803072, 20731354, 22998139, 22739766
- IDE: PMID 22991247, 24374173, 23149922, 21926356, 22749848, 22214188
- IDO1: PMID 23454682, 23379575, 23463961, 24586479, 23975178, 22390479
- IFNA1: PMID 21487892, 23447066, 24076465, 20018632, 20665551, 20880396
- IFNG (interferon gamma): PMID 23554642, 20692534, 20466784, 22437532, 25090227, 24457118
- IGFBP1: PMID 23199747, 23810989, 23810989, 21192914, 24928492, 24440782
- IL10: PMID 21293856, 23121974, 21304519, 21304519, 23554642, 20692534
- IL12B: PMID 23817431, 23201926, 20169081, 20178593, 21575254, 23977721
- IL13: PMID 23298698, 22882409, 21244770, 21623002, 20680009, 21438402
- IL15: PMID 24287823, 24287823, 24928492, 21208424, 23405155, 24442207
- IL18: PMID 20423837, 20423837, 22825306, 22784440, 22998139, 22246209
- IL1A: PMID 23927563, 23578834, 24954838, 23922312, 23922312, 21996445
- IL1B: PMID 22803375, 20919899, 24101795, 22826908, 20070862, 20070862
- IL1R1 (interleukin 1 receptor type 1): PMID 23578834, 22865689, 22825306, 24116278, 23586622, 23488692
- IL2: PMID 21871143, 24133613, 25001909, 22065790, 19787351, 20860016
- IL27: PMID 23680281, 22464170, 22464170, 24838680, 22542425, 21710489
- IL2RA: PMID 24841856, 21472340, 21710489, 25001909, 20234320, 23701127
- IL36G: PMID 22542425, 20807707, 21884514, 22982753, 21059767, 23800789
- IL4: PMID 23467936, 24098298, 23298698, 20466784, 22882409, 20416182
- IL5: PMID 22563398, 24684541, 22882409, 21781515, 21781515, 21623002
- IL6: PMID 23235695, 24495724, 23121974, 23554642, 24838680, 24720766
- INS: PMID 22237629, 20638037, 24694037, 22457354, 20399909, 24195588
- IRF6: PMID 23983226, 20692534, 20429932, 23300980, 23563392, 24931716
- ISYNA1: PMID 22333568, 20503171, 22607357, 23535395, 23631356, 24931716
- KDR: PMID 23671874, 20035107, 19497798, 20219142, 23421875, 23938462
- KNG1: PMID 22693178, 21675200, 21727026, 24833299, 24525250, 21620824
- LDHA: PMID 24806464, 24109429, 24665389, 24231104, 19885855, 21358504
- LOX: PMID 24146253, 24534454, 20386571, 22895552, 22067901, 22876959
- LTC4S: PMID 24404388, 21781515, 21781515, 21837245, 21349168, 21349168
- MAPK3: PMID 24433846, 24561081, 20883667, 20883667, 24352469, 24352469
- MAPK8: PMID 21859479, 23343326, 22747786, 21810225, 23711830, 24287977
- MMP1: PMID 24495724, 21106803, 23680157, 20697789, 19998410, 24517261
- MMP13: PMID 21914215, 22041568, 19998410, 24473164, 24817937, 24817937
- MMP2: PMID 19845504, 23537233, 24374173, 21540248, 21540248, 23494562
- MMP3: PMID 22668504, 23838114, 24555068, 22992945, 23977892, 24721459
- MMP8: PMID 22814555, 24502627, 20663998, 20663998, 23069827, 23851938
- MMP9: PMID 23927563, 24355567, 23728342, 24374173, 21898865, 21859479
- MPO: PMID 24594240, 23715800, 24880073, 24976853, 23434856, 22356547
- MSC: PMID 22333568, 24720766, 24418403, 22621212, 20466784, 22437532
- MTR (5-methyltetrahydrofolate-homocysteine methyltransferase): PMID 22563398, 23944654, 23200567, 24355567, 23237743, 22982753
- MYD88: PMID 23869087, 22027478, 23474268, 21702012, 21118574, 20945369
- NDUFA2: PMID 20403585, 22508062, 22466648, 23369567, 22442690, 24120921
- NELFCD: PMID 24684541, 23200567, 22539287, 23201570, 20804749, 21151872
- NFKB1: PMID 20127048, 20398340, 20557877, 20206688, 20669401, 20546888
- NFKB2: PMID 24720766, 20503171, 20977930, 20858110, 23837588, 23647683
- NGF: PMID 19751258, 23485802, 22722889, 21321572, 20975465, 21811393
- NONO: PMID 21596094, 23523649, 23959674, 21626776, 24530855, 24173356
- NOS3: PMID 24493364, 20661183, 24534870, 22506718, 23954279, 23404506
- NR2C2: PMID 20604713, 20347053, 22143887, 23810444, 23411023, 24467851
- NSG1: PMID 21545294, 22888366, 22071130, 21535167, 21954917, 21261791
- OPTN: PMID 20171164, 24080355, 22724509, 24947207, 19832705, 24099766
- P2RY2 (purinergic receptor P2Y2): PMID 20562826, 21294165, 21294165, 23479225, 22490780, 23680674
- PCNA: PMID 23173264, 24819958, 24914375, 24156238, 24279644, 22389237
- PDE4A: PMID 21553651, 23043089, 24227907, 24227907, 24227907, 24416369
- PGD: PMID 24360556, 21712025, 24403179, 21898357, 24838973, 20043083
- PGF: PMID 21504648, 24856470, 24733743, 20955363, 24674991, 24626595
- PGR: PMID 22747921, 24856470, 21934603, 21653731, 19934344, 19934344
- PHETA1: PMID 23895161, 22172151, 24416369, 22575522, 23829475, 20977452
- PLA2G1B: PMID 20562826, 23859878, 19947915, 23305904, 24324189, 22368872
- PLA2G4A: PMID 23928061, 21671082, 23305904, 24693448, 22699839, 23660478
- PLAU: PMID 21178489, 24418675, 24287977, 24287977, 23494120, 23737956
- PNPLA3: PMID 24462671, 22361189, 24267900, 20583136, 20672310, 24583859
- POLD4: PMID 24802754, 23728342, 22747921, 24872319, 22315508, 23690655
- POMC: PMID 20394763, 25021404, 24340928, 25059064, 23002916, 23002916
- POTEF: PMID 24051006, 23948154, 24296051, 23283994, 23082865, 20803697
- PPARG: PMID 23121974, 24793239, 20977930, 20919899, 23537125, 21334179
- PPT1: PMID 23746590, 22722889, 24037371, 24078821, 20336467, 20628427
- PRDX2: PMID 22013477, 24530239, 24886263, 23305904, 23709104, 22587561
- PRRT2: PMID 24831657, 24607781, 23830938, 24209633, 21463619, 21811393
- PTGER1: PMID 24566823, 22198374, 23514786, 23390011, 24506073, 19801535
- PTGER3: PMID 23904482, 23514786, 23922752, 24980222, 23568893, 21293029
- PTGER4: PMID 21600299, 20473159, 23904482, 23265688, 23340055, 23786281
- PTGES: PMID 24794772, 22872578, 22872578, 20954326, 23431194, 21298639
- PTGES2: PMID 24447957, 20171164, 24947207, 21232167, 20398340, 24984018
- PTGIS: PMID 21169864, 21169864, 24092384, 24092384, 25020444, 23691265
- PTGS1: PMID 20820919, 22989160, 24447957, 22333568, 23970937, 21504648
- PTH: PMID 21219909, 23069374, 23368947, 23368947, 22049075, 23639875
- PTK2B: PMID 23810989, 23082865, 21555117, 20637838, 23739309, 23766070
- RASGRF1: PMID 24959005, 21061676, 22437532, 23701237, 20975627, 20092935
- REEP5: PMID 23190891, 20664168, 21898357, 23770421, 23770421, 23785121
- REG1A: PMID 24615993, 23883591, 22977257, 22977257, 23817417, 23645882
- REG3A: PMID 23898333, 24866789, 24213679, 22087822, 20167933, 20457265
- RHO: PMID 21444662, 24264034, 24458149, 20002518, 22531708, 24324189
- RNASEH2A (ribonuclease H2 subunit A): PMID 24099766, 21893401, 23305138, 22993079, 24126113, 22315508
- ROCK1 (Rho associated coiled-coil containing protein kinase 1): PMID 22437532, 20671960, 20733946, 20733946, 23766471, 21463619
- ROS1: PMID 21192914, 22278065, 24296130, 24085626, 23933530, 24271816
- SERPINB2: PMID 22826908, 21753194, 21859479, 19897661, 19897661, 24046284
- SETD2: PMID 20977930, 23166763, 23566437, 23644172, 24471568, 24172143
- SGSM3: PMID 19998410, 24969518, 23384153, 24416369, 22143887, 23499795
- SLC25A20 (solute carrier family 25 member 20): PMID 21211110, 24892779, 24051096, 21370738, 21463619, 21620824
- SLC7A1: PMID 22778769, 23935680, 23456451, 24507431, 24667000, 24271816
- SLCO2A1: PMID 24695625, 23528477, 23315687, 24153155, 24153155, 24694755
- SOD1: PMID 23944047, 22632894, 24079249, 24192210, 20219658, 23344232
- SPAG11A: PMID 24255155, 23671401, 23904482, 23340055, 23514786, 23786281
- SSTR4: PMID 20807840, 20807840, 23349017, 21745389, 21745389, 21270428
- STAT1: PMID 23261487, 22155353, 23436796, 21396905, 23360889, 24278618
- STAT3: PMID 21268125, 25098409, 21946257, 22116053, 22155353, 21864273
- TAOK1 (TAO kinase 1): PMID 21933115, 23376181, 24584670, 20398340, 22791163, 22993079
- TCOF1: PMID 24918932, 21590772, 21590772, 23875162, 24998564, 24998564
- THBS1: PMID 22951108, 24046284, 20664056, 20664056, 24045574, 24045574
- TLR2: PMID 23869087, 23869087, 23681848, 23130042, 21612566, 21612566
- TLR4: PMID 22027478, 20975627, 23542062, 23905422, 23905422, 24005906
- TNF: PMID 23971009, 23831864, 23971296, 24378227, 21067731, 21061676
- TNFSF11: PMID 24976684, 24578893, 21677475, 24468670, 21913318, 22922824
- TP53 (tumor protein p53): PMID 20685028, 21545294, 22888366, 24145719, 22071130, 21535167
- TRAPPC9: PMID 24694037, 23123043, 24467543, 23390164, 20881305, 21871944
- TYRP1: PMID 24433846, 24580132, 23777345, 21281800, 22506937, 22506937
- VCAM1: PMID 23911306, 21425947, 21425947, 24361522, 20405178, 20457265
- VEGFA (vascular endothelial growth factor A): PMID 24898841, 20230578, 20692534, 21295127, 19845504, 24793239
- VTRNA1-1 (vault RNA 1-1): PMID 22693178, 21727026, 24525250, 24525250, 18786748, 24296694
